# Yaba-like disease virus 30L protein (gene: 30L)

Organism: Homo sapiens
Source: Enrichr library Virus-Host PPI P-HIPSTer 2020
Set type: human proteins that interact, or are predicted to interact, with a virus or viral protein
Resource: http://phipster.org/

Genes (16):
- STAT1 (signal transducer and activator of transcription 1)
- YWHAB (tyrosine 3-monooxygenase/tryptophan 5-monooxygenase activation protein beta)
- YWHAG (tyrosine 3-monooxygenase/tryptophan 5-monooxygenase activation protein gamma)
- BRCA1 (BRCA1 DNA repair associated)
- CTNNB1 (catenin beta 1)
- GRB2 (growth factor receptor bound protein 2)
- YWHAE (tyrosine 3-monooxygenase/tryptophan 5-monooxygenase activation protein epsilon)
- RBL1 (RB transcriptional corepressor like 1)
- RBL2 (RB transcriptional corepressor like 2)
- RB1 (RB transcriptional corepressor 1)
- SRC (SRC proto-oncogene, non-receptor tyrosine kinase)
- YWHAQ (tyrosine 3-monooxygenase/tryptophan 5-monooxygenase activation protein theta)
- PAICS (phosphoribosylaminoimidazole carboxylase and phosphoribosylaminoimidazolesuccinocarboxamide synthase)
- YWHAZ (tyrosine 3-monooxygenase/tryptophan 5-monooxygenase activation protein zeta)
- YWHAH (tyrosine 3-monooxygenase/tryptophan 5-monooxygenase activation protein eta)
- STAT3 (signal transducer and activator of transcription 3)
